inner canthus
Mus musculus, Alliance of Genome Resources curated wild-type expression

Identifier: EMAPA:17830
Parent terms: is a canthus
Aspect: anatomical structure

Genes expressed here (1):
- Tbx18 (T-box18): (TS23, RNA in situ) PMID:21267068
